Germ Cell and Embryonal Neoplasms
Homo sapiens, Rat Genome Database disease ontology annotations

Neoplasms composed of primordial GERM CELLS of embryonic GONADS or of elements of the germ layers of the EMBRYO, MAMMALIAN. The concept does not refer to neoplasms located in the gonads or present in an embryo or FETUS.

Identifier: DOID:9000457
Synonyms: germ cell and embryonal neoplasm; Germ Cell and Embryonic Neoplasms; Neoplasms, Embryonal and Mixed
Parent terms: is a Neoplasms by Histologic Type
Child terms with annotated genes: neuroectodermal tumor (344); germ cell and embryonal cancer (71); gonadoblastoma (2); chordoma (4); trophoblastic neoplasm (19); Testicular Germ Cell Tumor (193); Mesonephroma (10)
Further genes annotated only to more specific terms: 568
Evidence codes: EXP inferred from experiment; IAGP association of genotype and phenotype; IDA direct assay; IEP expression pattern

Genes annotated directly (40):
- ABCB1 (ATP binding cassette subfamily B member 1): disease progression, IEP PMID:9713510
- AFP (alpha fetoprotein): IEP PMID:18203521
- ALPL (alkaline phosphatase, biomineralization associated): IEP PMID:10547581
- ARID1A (AT-rich interaction domain 1A): IAGP from ClinVar PMID:26384299
- ATF7IP (activating transcription factor 7 interacting protein): EXP from CTD PMID:20543847
- BIRC5 (baculoviral IAP repeat containing 5): IEP PMID:17441339
- BUB1B (BUB1 mitotic checkpoint serine/threonine kinase B): EXP from CTD PMID:28553959
- CCND2 (cyclin D2): IEP PMID:11358847
- CCNE1 (cyclin E1): IEP PMID:11358847
- CD9 (CD9 molecule): EXP from CTD PMID:16168501
- CDH13 (cadherin 13): IDA PMID:17029216
- CDK4 (cyclin dependent kinase 4): IEP PMID:11358847
- CDKN2A (cyclin dependent kinase inhibitor 2A): IAGP PMID:9554401
- DMRT1 (doublesex and mab-3 related transcription factor 1): EXP from CTD PMID:20543847
- DPPA3 (developmental pluripotency associated 3): EXP from CTD PMID:16168501
- ERCC1 (ERCC excision repair 1, endonuclease non-catalytic subunit): EXP from CTD PMID:19956886
- ERCC4 (ERCC excision repair 4, endonuclease catalytic subunit): EXP from CTD PMID:19956886
- FHIT (fragile histidine triad diadenosine triphosphatase): IEP PMID:14670177
- GDF3 (growth differentiation factor 3): EXP from CTD PMID:16168501
- H19 (H19 imprinted maternally expressed transcript): IDA PMID:16434968
- HLA-DRB1 (major histocompatibility complex, class II, DR beta 1): susceptibility, IAGP PMID:8712095; IAGP PMID:9374382
- INHA (inhibin subunit alpha): IAGP PMID:18413775
- JUP (junction plakoglobin): IEP PMID:14670177
- KIT (KIT proto-oncogene, receptor tyrosine kinase): IAGP PMID:17768701; IAGP PMID:18006222
- KITLG (KIT ligand): EXP from CTD PMID:19483681
- LRP6 (LDL receptor related protein 6): IEP PMID:12660824
- MLH1 (mutL homolog 1): IDA PMID:16309235
- MSH2 (mutS homolog 2): disease progression, IEP PMID:15492498
- NANOG (Nanog homeobox): EXP from CTD PMID:16168501
- NME2 (NME/NM23 nucleoside diphosphate kinase 2): IEP PMID:9334657
- PCNA (proliferating cell nuclear antigen): disease progression, IEP PMID:10533299
- PDGFRA (platelet derived growth factor receptor alpha): IEP PMID:11920744; IEP PMID:8610136
- PDPN (podoplanin): IEP PMID:16736189
- PHC1 (polyhomeotic homolog 1): EXP from CTD PMID:16168501
- POU5F1 (POU class 5 homeobox 1): EXP from CTD PMID:16168501
- RHOA (ras homolog family member A): IEP PMID:15269155 | disease progression, IEP PMID:11872041
- ROCK1 (Rho associated coiled-coil containing protein kinase 1): disease progression, IEP PMID:11872041
- SCNN1A (sodium channel epithelial 1 subunit alpha): EXP from CTD PMID:16168501
- SLC2A3 (solute carrier family 2 member 3): EXP from CTD PMID:16168501
- TRIP13 (thyroid hormone receptor interactor 13): EXP from CTD PMID:28553959
